Organism: Mus musculus
Source: Alliance of Genome Resources disease annotations
Evidence codes: IEA electronic annotation

Associated genes (1):
- Tbce (tubulin-specific chaperone E): implicated via orthology, IEA based on TBCE (Hsa)

Disease: Kenny-Caffey syndrome type 1
A Kenny-Caffey syndrome that has material basis in homozygous or compound heterozygous mutation in the TBCE gene, encoding tubulin-specific chaperone E, on chromosome 1q42.
Identifier: DOID:0080722
Synonyms: KCS1; Kenny-Caffey syndrome, autosomal recessive; Kenny-Caffey syndrome, autosomal recessive form; Kenny-Caffey syndrome, type I
Parent terms: is a autosomal recessive disease; is a Kenny-Caffey syndrome
